Organism: Homo sapiens
Source: Enrichr library Rummagene signatures
Set type: gene sets mined from supplementary tables of open-access papers
Resource: https://rummagene.com/

Labelled up (21):
- ACSM1 (acyl-CoA synthetase medium chain family member 1)
- ALDH3B2 (aldehyde dehydrogenase 3 family member B2)
- ASPN (asporin)
- BANK1 (B cell scaffold protein with ankyrin repeats 1)
- CYP1B1 (cytochrome P450 family 1 subfamily B member 1)
- GAL (galanin and GMAP prepropeptide)
- ITGBL1 (integrin subunit beta like 1)
- KLK15 (kallikrein related peptidase 15)
- NPR3 (natriuretic peptide receptor 3)
- NPY (neuropeptide Y)
- NUDT8 (nudix hydrolase 8)
- OR51E2 (olfactory receptor family 51 subfamily E member 2)
- PDLIM5 (PDZ and LIM domain 5)
- PHGR1 (proline, histidine and glycine rich 1)
- PLEKHS1 (pleckstrin homology domain containing S1)
- SFRP4 (secreted frizzled related protein 4)
- SFTPA1 (surfactant protein A1)
- SFTPA2 (surfactant protein A2)
- SHISA8 (shisa family member 8)
- TFF3 (trefoil factor 3)
- TMSB15A (thymosin beta 15A)

Gene list: PMC6771699-PROS-79-1647-s001.doc-3-Genes Up-Regulated
Study: PMC6771699
